# myopathy with myalgia, increased serum creatine kinase, and with or without episodic rhabdomyolysis 2

Organism: Caenorhabditis elegans
Source: Alliance of Genome Resources disease annotations
Evidence codes: IEA electronic annotation

A muscular disease characterized by myalgia, muscle cramps, exercise intolerance, and increased serum creatine kinase with onset between the first and fourth decades of life that has material basis in heterozygous mutation in the DTNA gene on chromosome 18q12.

Associated genes (1):
- dyb-1 (Dystrobrevin-1): implicated via orthology, IEA based on DTNA (Hsa)

Identifier: DOID:0061184
Synonyms: MMCKR2
Parent terms: is a autosomal dominant disease; is a Myopathy with myalgia, increased serum creatine kinase, and with or without episodic rhabdomyolysis
